# hsa-miR-10401-3p

Organism: Homo sapiens
Source: DIANA-TarBase v9

Targets supported by qCLASH (5):
ATP5IF1, ATP5PO, CSNK1D, HIC1, TMEM256-PLSCR3
